Organism: Mus musculus
Source: Gene Ontology annotations
Aspect: biological process
Further genes annotated only to more specific terms: 488
Evidence codes: IEA electronic annotation

Genes annotated directly: involved in, IEA (5):
- Tcam1 (testicular cell adhesion molecule 1)
- Tyrobp (TYRO protein tyrosine kinase binding protein)
- Icam1 (intercellular adhesion molecule 1)
- Mpo (myeloperoxidase)
- Tlr4 (toll-like receptor 4)

GO term: immune effector process
Any process of the immune system that executes a component of an immune response. An effector immune process takes place after its activation.
Identifier: GO:0002252
Parent terms: is a immune system process
Child terms with annotated genes: cell activation involved in immune response (221); granuloma formation (3); immune complex clearance (3); leukocyte mediated immunity (311); leukocyte migration involved in immune response (3); respiratory burst involved in defense response (7); complement activation (51); opsonization (16); leukocyte degranulation (42)
